Organism: Candida albicans SC5314
Source: Gene Ontology annotations
Aspect: molecular function
Evidence codes: IBA biological aspect of ancestor

Genes annotated directly (1):
- THI20: enables, IBA

GO term: phosphomethylpyrimidine kinase activity
Catalysis of the reaction: ATP + 4-amino-2-methyl-5-phosphomethylpyrimidine = ADP + 4-amino-2-methyl-5-diphosphomethylpyrimidine.
Identifier: GO:0008972
Parent terms: is a kinase activity; is a phosphotransferase activity, phosphate group as acceptor
